Transcription factor: IKZF2 (IKAROS family zinc finger 2)
Species: Homo sapiens
Database: ChEA3 tissue library, osteoblast
Content: genes co-expressed with the factor in samples of this tissue

Co-expressed genes (300):
CBR4 ANGPT1 PTGFR FMO2 PROX2 DCUN1D3 SLC44A1 AKR1C3 TXNIP CLEC3B GCLC ZBTB1 TLR4 PIK3C3 SESN1 PCMTD1 CEPT1 HOXA13 BAGE2 PNRC1 ZDBF2 FOXO1 KIZ CERS6 CPEB3
PRG4 ACSL1 TMEM64 ABHD18 FAR2P2 ZNF436 MCTP2 ZMYM2 AZI2 THBS4 ROR2 CSRNP3 EFEMP1 PIAS1 FBXO42 FOXO3 DCAF6 AASDH SCYL3 PDZD2 LOC100421166 HELZ CHI3L1 CFH COL8A1
ABCA7 MYCBP2 CCNJP2 ZC3HAV1L NUDT4 RP11-557J10.3 BTBD8 GPC5 POLI SOX5 MPZL1 MORF4L1P5 RNASE4 KCTD18 TTC21B RP11-1023L17.1 APPBP2 MTMR10 PHKG1 PSEN1 KLHDC1 EEF1A1P32 RP11-119H12.1 HBP1 AC108938.5
SLC2A3P2 TBX15 STMN2 FBXL4 PKN2 ANGPTL7 METTL21C DPYSL2 CYP4F62P TSC22D3 IMMP1LP1 HAND2 DSC3 POLR2M SLCO6A1 AKR1C2 PRICKLE2 EPS15 PMS2CL CILP2 MAP4K3 GCC2 RP3-514P16.1 ABCA6 SCRG1
PDGFD AC008155.2 C6orf120 DHX40 TMEM39A RAD51AP2 FBXO36 FMO1 ZBTB38 SLPI CCDC68 ZNF292 RAB5CP1 PTEN MMP7 GFRA1 NRP2 ADAMTSL2 RP11-475C16.1 PAPLN NCBP2L SSBP2 REPS2 TMEM106B SLC16A12
IL6ST CEP350 CDKN1C KRT18P57 SCUBE2 SAMD8 OR10AB1P WASF3 GUSBP4 YY1 PPP1R1C LRCH3 LRIG3 SOX18 PLEKHA2 RXFP2 AC139103.1 NEBL TRPS1 CYP4F27P EXTL2P1 RP11-430A19.2 PTX3 ARHGAP5 TENT5A
CTD-3092A11.1 SSTR5 HS3ST4 ATM RPL31P58 BNIP3L MDGA2 RP11-153M7.1 RARRES2P2 AKAP13 RFTN2 TRIQK TAS1R3 RP11-535I24.2 CIDEC PPP3CA FAM13A TOR1AIP1 LPAR6 CPM RP11-211G3.2 ZDHHC20 FAR2P1 TMEM196 POGLUT2P1
RP11-466F5.4 KDM4C RBM46 TSHR AFF1 SEMA6D ACKR1 KLF2P1 PIK3CA ZC3H6 RP11-274J7.3 KLHL29 ZNF91 SNX14 HOXA6 AC226119.4 PLAG1 KLHDC2 RP11-225N10.3 MRPL50P2 CLEC2D CORIN SCARA5 CYP2T1P OR7E87P
CADM3 FEZ2 TBC1D23 ADAM17 FKBP5 STEAP4 IRF2BP2 CCNG2 DENND4C STAC MME MKRN1 RP11-136F16.2 RPL7AP31 RHOBTB3 PMS2P3 RP11-332O19.2 RP11-43F13.1 CARF EGLN1 ZNF160 HERPUD2 ARIH1 SPOCK1 CDH20
ERCC5 DBP ALDH1A2 ANTXR2 ANKRD36B SCAPER RP11-74D7.1 AC066615.1 LRRC1 SMAD4 MEX3C TMEM204 JADE1 HOXA10 LAMA2 PRKCI CDK14 MAPK14 ANKRD36 CDON ABCB11 CERT1 RBMS3 KCNK1 RP11-368J22.2
PCNX1 KLF5 PCDHGB6 H4C8 CTD-2262B20.1 ST13P12 VSNL1 AC079807.3 EVC2 CDC40 SAMTOR ASB8 SPATA6 SF3A3P1 GLT8D2 TIMP4 MRPS21P3 KCNT2 BRWD1 UBL3 TUT4 PCDHAC2 SEMA3E MMP13 SLC5A3
ASCL2 DDIT4 EIF2AK3 MLH3 BBS2 RNASET2 DNAH1 RP11-18M17.1 MXD4 SEC14L5 RSBN1 WHAMMP3 ERMAP KDM4B APOBEC2 RP11-317B17.4 STAT3 MTND5P32 ANGPTL2 CREBRF STIM1 PTPRD TRPC1 ZNF780B WASHC4
